Organism: Homo sapiens
Source: Alliance of Genome Resources disease annotations
Evidence codes: IAGP association of genotype and phenotype

Associated genes (1):
- NUDT15 (nudix hydrolase 15): implicated, IAGP

Disease: poor metabolism of thiopurines 2
A poor metabolism of thiopurines that has material basis in variation in the NUDT15 gene on chromosome 13q14.
Identifier: DOID:0060996
Synonyms: NUDT15-RELATED CONDITION; THPM2
Parent terms: is a autosomal dominant disease; is a poor metabolism of thiopurines
